Organism: Mus musculus
Source: MSigDB 2026.2.Mm, Mammalian Phenotype Ontology

Members (11):
Fgfr3 Ppib Dnmt3a Runx3 Lrp5 Pls3 Col1a1 Snx10 Slc24a3 Ppard Stim1

Gene set: MP_DECREASED_BONE_STIFFNESS
decrease in material stiffness (N/mm) during elastic deformation
Exact source: MP:0013639
